QL.pa
Caenorhabditis elegans, WormBase anatomy annotations

post-embryonic cell of pedigree QL.pa

Identifier: WBbt:0007277
Parent terms: is a post-embryonic cell

Genes expressed here (9):
- egl-46 (Transcription factor egl-46): WBPaper00004624
- cor-1 (Coronin-like protein cor-1): WBPaper00042520
- toe-2 (Target of ERK kinase mpk-1): WBPaper00045422
- cam-1 (Tyrosine-protein kinase receptor cam-1): WBPaper00003653
- mig-2 (Ras-related C3 botulinum toxin substrate 1;Signal recognition particle protein): WBPaper00002878
- unc-40 (Netrin receptor unc-40): WBPaper00002571
- ani-1 (Anillin-like protein 1): WBPaper00046615
- mab-5 (Homeobox protein mab-5): WBPaper00001492
- pig-1 (Maternal embryonic leucine zipper kinase): WBPaper00027680
